mucopolysaccharidosis type 4B
Homo sapiens, GenCC gene-disease validity submissions

Identifier: MONDO:0009660

Genes (1):
- GLB1 (galactosidase beta 1): definitive (autosomal recessive, ClinGen) PMID:1928092 PMID:7586649; strong (autosomal recessive, Genomics England PanelApp); strong (autosomal recessive, Labcorp Genetics (formerly Invitae)) PMID:1928092 PMID:11511921; supportive (autosomal recessive, Orphanet) PMID:24156116; 2 more
